Organism: Homo sapiens
Source: KEA3, Cheng.KSIN library
Content: kinase-substrate interactions compiled by Cheng and colleagues

Substrates (20):
PDS5A, TP53, NEUROD1, NCOA2, SUPT5H, PRKACA, H1-1, CSRP3, NPM1, MDFI, ETS1, HMGN3, PTBP1, NUP133, RB1, PPARG, SMAD1, CHEK2, SMAD3, POLR2A

Kinase: CDK9 (cyclin dependent kinase 9)
